GO term: S-methyl-5-thioadenosine phosphorylase activity
Species: Xenopus laevis
Database: Gene Ontology annotations
Description: Catalysis of the reaction: 5'-methylthioadenosine + phosphate = adenine + 5-methylthio-D-ribose 1-phosphate.
Identifier: GO:0017061
Synonyms: 5'-methylthioadenosine phosphorylase activity
Parent terms: is a purine-nucleoside phosphorylase activity
Aspect: molecular function
Evidence codes: IEA electronic annotation

Genes annotated directly (2):
- lacc1.L (laccase (multicopper oxidoreductase) domain containing 1 L homeolog): enables, IEA
- mtap.L (methylthioadenosine phosphorylase L homeolog): enables, IEA
